Organism: Homo sapiens
Source: Enrichr library Azimuth 2023
Set type: marker genes of a cell type
Resource: https://azimuth.hubmapconsortium.org/

Genes (9):
- AOAH (acyloxyacyl hydrolase)
- ATP8B4 (ATPase phospholipid transporting 8B4 (putative))
- CIITA (class II major histocompatibility complex transactivator)
- FYB1 (FYN binding protein 1)
- HLA-DPB1 (major histocompatibility complex, class II, DP beta 1)
- HLA-DRB1 (major histocompatibility complex, class II, DR beta 1)
- PIK3R5 (phosphoinositide-3-kinase regulatory subunit 5)
- RTN1 (reticulon 1)
- TLR2 (toll like receptor 2)

Set: Kidney-L3-Monocyte-derived
